# regulation of microvillus assembly

Organism: Sus scrofa
Source: Gene Ontology annotations
Aspect: biological process
Evidence codes: IBA biological aspect of ancestor; IEA electronic annotation

A process that modulates the formation of a microvillus.

Genes annotated directly (2):
- ATP8B1 (ATPase phospholipid transporting 8B1): involved in, IEA
- PODXL (podocalyxin like): involved in, IBA

Further genes annotated to more specific terms (6):
- RAP1GAP (RAP1 GTPase activating protein)
- RAP2A (RAP2A, member of RAS oncogene family)
- RAPGEF2 (Rap guanine nucleotide exchange factor 2)
- RAPGEF6 (Rap guanine nucleotide exchange factor 6)
- STK26 (serine/threonine kinase 26)
- TNIK (TRAF2 and NCK interacting kinase)

Identifier: GO:0032534
Parent terms: is a regulation of microvillus organization; is a regulation of plasma membrane bounded cell projection assembly
Regulates: regulates microvillus assembly
Child terms with annotated genes: negative regulation of microvillus assembly (1); positive regulation of microvillus assembly (5)
